Spastic ataxia Charlevoix-Saguenay type
Homo sapiens, Enrichr library Rare Diseases AutoRIF Gene Lists

Set type: genes associated with a disease
Resource: https://amp.pharm.mssm.edu/geneshot/

Genes (17):
- DNM1L (dynamin 1L)
- EPM2A (EPM2A glucan phosphatase, laforin)
- HSPA5 (heat shock protein family A (Hsp70) member 5)
- KIF1A (kinesin family member 1A)
- LAMP2 (lysosome associated membrane protein 2)
- MTM1 (myotubularin 1)
- POLG (DNA polymerase gamma, catalytic subunit)
- SACS (sacsin molecular chaperone)
- SIL1 (SIL1 nucleotide exchange factor)
- SPG7 (SPG7 matrix AAA peptidase subunit, paraplegin)
- SRR (serine racemase)
- STS (steroid sulfatase)
- TBL1XR1 (TBL1X/Y related 1)
- TRPS1 (transcriptional repressor GATA binding 1)
- TWNK (twinkle mtDNA helicase)
- UBE3A (ubiquitin protein ligase E3A)
- VIP (vasoactive intestinal peptide)
